GO term: dihydrofolate metabolic process
Species: Drosophila melanogaster
Database: Gene Ontology annotations
Description: The chemical reactions and pathways involving dihydrofolate, the dihydroxylated derivative of folate.
Identifier: GO:0046452
Synonyms: dihydrofolate metabolism
Parent terms: is a folic acid-containing compound metabolic process; is a dicarboxylic acid metabolic process
Aspect: biological process
Evidence codes: IBA biological aspect of ancestor

Genes annotated directly (1):
- Dhfr (Dihydrofolate reductase): involved in, IBA
